sympathetic nervous system
Danio rerio, FishEnrichr library Phenotype GeneRIF Predicted zscore

Set type: genes predicted for the term from their co-expression with genes already linked to it

Genes (38):
- ascl1a (achaete-scute family bHLH transcription factor 1a)
- asic4b (acid sensing ion channel subunit family member 4b)
- cdc14aa (cell division cycle 14Aa)
- chodl (chondrolectin)
- dnaaf4 (dynein axonemal assembly factor 4)
- ebf3a (EBF transcription factor 3a)
- elocb (elongin C paralog b)
- esr1 (estrogen receptor 1)
- fev (FEV transcription factor, ETS family member)
- fgfr2 (fibroblast growth factor receptor 2)
- foxj1a (forkhead box J1a)
- gata2a (GATA binding protein 2a)
- gna12a (G protein subunit alpha 12a)
- gsk3ba (glycogen synthase kinase 3 beta, genome duplicate a)
- hoxb8a (homeobox B8a)
- hoxd4a (homeobox D4a)
- isl1a (ISL LIM homeobox 1a)
- isl2a (ISL LIM homeobox 2a)
- jag1a (jagged canonical Notch ligand 1a)
- map9 (microtubule-associated protein 9)
- mdka (midkine a)
- mmp14b (matrix metallopeptidase 14b (membrane-inserted))
- ncln (nicalin)
- oc90 (otoconin 90)
- odad3 (outer dynein arm docking complex subunit 3)
- piezo1 (piezo type mechanosensitive ion channel component 1 (Er blood group))
- pitx2 (paired-like homeodomain 2)
- pou3f2b (POU class 3 homeobox 2b)
- ptger4a (prostaglandin E receptor 4 (subtype EP4) a)
- rln1 (relaxin 1)
- rpl22 (ribosomal protein L22)
- rpl36 (ribosomal protein L36)
- shox2 (shox homeobox 2)
- srgap2 (SLIT-ROBO Rho GTPase activating protein 2)
- tfap2a (transcription factor AP-2 alpha)
- tmsb4x (thymosin beta 4 X-linked)
- wnt9b (wingless-type MMTV integration site family, member 9B)
- zbtb16a (zinc finger and BTB domain containing 16a)
